Organism: Homo sapiens
Source: Harmonizome dataset HMDB Metabolites of Enzymes
Set type: metabolite
Association: protein-metabolite associations by manual literature curation
Measurement: association by literature curation

Genes (34):
- LPL (lipoprotein lipase)
- PNLIPRP2 (pancreatic lipase related protein 2 (gene/pseudogene))
- PLB1 (phospholipase B1)
- LIPF (lipase F, gastric type)
- APOB (apolipoprotein B)
- CES1 (carboxylesterase 1)
- MOGAT2 (monoacylglycerol O-acyltransferase 2)
- CETP (cholesteryl ester transfer protein)
- PNPLA3 (patatin like domain 3, 1-acylglycerol-3-phosphate O-acyltransferase)
- LIPG (lipase G, endothelial type)
- DGAT2 (diacylglycerol O-acyltransferase 2)
- APOC3 (apolipoprotein C3)
- LIPC (lipase C, hepatic type)
- MTTP (microsomal triglyceride transfer protein)
- CPT1B (carnitine palmitoyltransferase 1B)
- LIPE (lipase E, hormone sensitive type)
- PNPLA4 (patatin like domain 4, phospholipase and triacylglycerol lipase)
- CEL (carboxyl ester lipase)
- MGLL (monoglyceride lipase)
- MOGAT3 (monoacylglycerol O-acyltransferase 3)
- MOGAT1 (monoacylglycerol O-acyltransferase 1)
- SLC27A1 (solute carrier family 27 member 1)
- CPT1A (carnitine palmitoyltransferase 1A)
- DGAT1 (diacylglycerol O-acyltransferase 1)
- PNLIP (pancreatic lipase)
- LIPA (lipase A, lysosomal acid type)
- PNLIPRP1 (pancreatic lipase related protein 1)
- APOE (apolipoprotein E)
- APOA1 (apolipoprotein A1)
- CD36 (CD36 molecule (CD36 blood group))
- P4HB (prolyl 4-hydroxylase subunit beta)
- CPT2 (carnitine palmitoyltransferase 2)
- APOA5 (apolipoprotein A5)
- APOA4 (apolipoprotein A4)

Gene set: TG(18:3(6Z,9Z,12Z)/22:6(4Z,7Z,10Z,13Z,16Z,19Z)/20:4(5Z,8Z,11Z,14Z))
Link: http://www.hmdb.ca/metabolites/HMDB53240
